Compound: DIBUCAINE
Species: Homo sapiens
Database: DGIdb

Targets (6):
- CYP1A2 (cytochrome P450 family 1 subfamily A member 2): DTC
- SCN5A (sodium voltage-gated channel alpha subunit 5): TEND, TTD, TdgClinicalTrial
- GMNN (geminin DNA replication inhibitor): DTC
- KDM4E (lysine demethylase 4E): DTC
- MYO9B (myosin IXB): NCI
- SCN10A (sodium voltage-gated channel alpha subunit 10): TEND, TdgClinicalTrial
